Moap1
Mus musculus, miEAA, NPInter mature

microRNAs (20):
- mmu-miR-135a-5p
- mmu-miR-135b-5p
- mmu-miR-181a-5p
- mmu-miR-181b-5p
- mmu-miR-181c-5p
- mmu-miR-181d-5p
- mmu-miR-1941-3p
- mmu-miR-29a-3p
- mmu-miR-30a-3p
- mmu-miR-30b-3p
- mmu-miR-30c-1-3p
- mmu-miR-30c-2-3p
- mmu-miR-30d-5p
- mmu-miR-30e-3p
- mmu-miR-361-5p
- mmu-miR-384-3p
- mmu-miR-450a-2-3p
- mmu-miR-466l-3p
- mmu-miR-677-5p
- mmu-miR-802-5p
